Capsicum annuum: curated Gene Ontology annotations
Source: UniProt-GOA
Evidence codes: EXP inferred from experiment; IDA direct assay; IEP expression pattern; IMP mutant phenotype; IPI physical interaction; ISS sequence or structural similarity; NAS non-traceable author statement

chloroplast (cellular component, GO:0009507)
- PDS (15-cis-phytoene desaturase, chloroplastic/chromoplastic): located in, IDA PMID:1396714

chromoplast (cellular component, GO:0009509)
- PDS: located in, IDA PMID:1396714
- LCY1 (Lycopene beta cyclase, chloroplastic/chromoplastic): located in, IDA PMID:7550379

chromoplast stroma (cellular component, GO:0009575)
- PSY1 (Bifunctional 15-cis-phytoene synthase, chromoplastic): located in, IDA PMID:16578835

cytoplasm (cellular component, GO:0005737)
- eIF4E (Eukaryotic translation initiation factor 4E-1): located in, ISS
- LRR1 (Leucine-rich repeat protein 1): located in, EXP PMID:22492811
- CAD1 (Cinnamyl alcohol dehydrogenase 1): located in, NAS PMID:19553373
- eIFiso4E (Eukaryotic translation initiation factor isoform 4E): located in, ISS

endoplasmic reticulum membrane (cellular component, GO:0005789)
- RMA1H1 (E3 ubiquitin-protein ligase RMA1H1): located in, IDA PMID:19234086

extracellular region (cellular component, GO:0005576)
- P86007 (Peroxidase 8): located in, ISS
- P85999 (Suberization-associated anionic peroxidase 1): located in, ISS
- P86002 (Peroxidase 4): located in, ISS
- P86004 (Peroxidase 6): located in, ISS
- P86003 (Peroxidase 5): located in, ISS
- P86001 (Peroxidase 3): located in, ISS
- P86006 (Peroxidase 7): located in, ISS
- P86008 (Peroxidase 9): located in, ISS
- P86000 (Suberization-associated anionic peroxidase 2): located in, ISS

membrane (cellular component, GO:0016020)
- PDS: located in, EXP PMID:1396714

nucleus (cellular component, GO:0005634)
- eIF4E: located in, ISS
- eIFiso4E: located in, ISS

peroxisomal matrix (cellular component, GO:0005782)
- CAT (Catalase): located in, ISS

plastid (cellular component, GO:0009536)
- GGPS1 (Geranylgeranyl pyrophosphate synthase, chloroplastic): located in, IDA PMID:1303794

vacuolar lumen (cellular component, GO:0005775)
- P93761 (Acid beta-fructofuranosidase AIV-18): located in, ISS

alkaloid biosynthetic process (biological process, GO:0009821)
- PUN1 (Acyltransferase Pun1): involved in, IDA PMID:15918882; involved in, IDA PMID:29372506

beta-carotene biosynthetic process (biological process, GO:1901812)
- LCY1: involved in, IDA PMID:20460582

beta-zeacarotene biosynthetic process (biological process, GO:1901818)
- LCY1: involved in, IDA PMID:20460582

carotene biosynthetic process (biological process, GO:0016120)
- PDS: involved in, IDA PMID:1396714; involved in, IDA PMID:15503129

carotenoid biosynthetic process (biological process, GO:0016117)
- PSY1: involved in, IDA PMID:16578835

chlorophyll catabolic process (biological process, GO:0015996)
- SGR (Protein STAY-GREEN homolog, chloroplastic): involved in, IMP PMID:18359841; involved in, IMP PMID:18427769

defense response to bacterium (biological process, GO:0042742)
- PIMP1 (CASP-like protein PIMP1): involved in, IMP PMID:18506481

defense response to oomycetes (biological process, GO:0002229)
- PIMP1: involved in, IMP PMID:18506481

defense response to virus (biological process, GO:0051607)
- eIF4E: involved in, IMP PMID:12492847; involved in, IMP PMID:18182024; involved in, ISS

isoprenoid metabolic process (biological process, GO:0006720)
- GGPS1: involved in, IDA PMID:1303794

proteasome-mediated ubiquitin-dependent protein catabolic process (biological process, GO:0043161)
- RMA1H1: involved in, IDA PMID:19234086

protein ubiquitination (biological process, GO:0016567)
- RMA1H1: involved in, IDA PMID:19234086

response to UV-C (biological process, GO:0010225)
- MK2 (Mitogen-activated protein kinase 2): involved in, IDA PMID:11266120
- MK1 (Mitogen-activated protein kinase 1): involved in, IEP PMID:11266120; involved in, IDA PMID:11266120

response to abscisic acid (biological process, GO:0009737)
- PIMP1: involved in, IEP PMID:18936963

response to bacterium (biological process, GO:0009617)
- PIMP1: involved in, IEP PMID:18936963

response to cold (biological process, GO:0009409)
- RMA1H1: involved in, IEP PMID:19234086
- MK2: involved in, IDA PMID:11266120
- PIMP1: involved in, IEP PMID:18936963

response to ethylene (biological process, GO:0009723)
- RMA1H1: involved in, IEP PMID:19234086
- PIMP1: involved in, IEP PMID:18936963

response to jasmonic acid (biological process, GO:0009753)
- PIMP1: involved in, IEP PMID:18936963

response to osmotic stress (biological process, GO:0006970)
- RMA1H1: involved in, IEP PMID:19234086

response to salicylic acid (biological process, GO:0009751)
- PIMP1: NOT involved in, IEP PMID:18936963

response to salt stress (biological process, GO:0009651)
- PIMP1: involved in, IEP PMID:18936963

response to water deprivation (biological process, GO:0009414)
- RMA1H1: involved in, IEP PMID:19234086

response to wounding (biological process, GO:0009611)
- RMA1H1: involved in, IEP PMID:19234086
- MK2: involved in, IDA PMID:11266120
- PIMP1: involved in, IEP PMID:18936963
- MK1: involved in, IEP PMID:11266120; involved in, IDA PMID:11266120

translational initiation (biological process, GO:0006413)
- eIF4E: involved in, IDA PMID:18182024; involved in, ISS

(2E,6E)-farnesyl diphosphate synthase activity (molecular function, GO:0004337)
- GGPS1: enables, IDA PMID:1303794

15-cis-phytoene synthase activity (molecular function, GO:0046905)
- PSY1: enables, IDA PMID:16578835

RNA binding (molecular function, GO:0003723)
- eIF4E: enables, IDA PMID:15842624; enables, IDA PMID:18182024; enables, ISS

aminoacyltransferase activity (molecular function, GO:0016755)
- PUN1: enables, IDA PMID:15918882; enables, IDA PMID:29372506

beta-carotene 3-hydroxylase activity (molecular function, GO:0010291)
- CA1 (Beta-carotene hydroxylase 1, chloroplastic): enables, EXP PMID:9555077
- CA2 (Beta-carotene hydroxylase 2, chloroplastic): enables, EXP PMID:9555077

capsanthin synthase activity (molecular function, GO:0052727)
- CCS (Capsanthin/capsorubin synthase, chromoplastic): enables, EXP PMID:7920703

capsorubin synthase activity (molecular function, GO:0052728)
- CCS: enables, EXP PMID:7920703

cinnamyl-alcohol dehydrogenase activity (molecular function, GO:0045551)
- CAD1: enables, EXP PMID:35858994; enables, ISS

coniferyl-alcohol dehydrogenase activity (molecular function, GO:0050268)
- CAD1: enables, EXP PMID:35858994

dimethylallyltranstransferase activity (molecular function, GO:0004161)
- GGPS1: enables, IDA PMID:1303794

geranylgeranyl diphosphate synthase activity (molecular function, GO:0004311)
- GGPS1: enables, IDA PMID:1303794

lipase activity (molecular function, GO:0016298)
- LIP1 (GDSL-lipase protein): enables, IMP PMID:17929052

lycopene beta cyclase activity (molecular function, GO:0045436)
- LCY1: enables, IDA PMID:20460582

ornithine decarboxylase activity (molecular function, GO:0004586)
- ODC (Ornithine decarboxylase): enables, ISS

phytoene dehydrogenase activity (molecular function, GO:0016166)
- PDS: enables, IDA PMID:1396714; enables, IDA PMID:15503129

protein binding (molecular function, GO:0005515)
- eIF4E: enables, IPI with UniProtKB:P04517-PRO_0000040456 PMID:15842624; enables, IPI with UniProtKB:P18247-PRO_0000040413 PMID:18182024; enables, IPI with UniProtKB:P04517-PRO_0000040456 PMID:18182024
- RMA1H1: enables, IPI with UniProtKB:P43286 PMID:19234086

protein serine kinase activity (molecular function, GO:0106310)
- MK2: enables, ISS
- MK1: enables, ISS

protein serine/threonine kinase activity (molecular function, GO:0004674)
- PIK1 (Protein kinase domain-containing protein): enables, IDA PMID:24686111

serine-type endopeptidase inhibitor activity (molecular function, GO:0004867)
- P83241 (Proteinase inhibitor PSI-1.2): enables, IDA PMID:11604534

translation initiation factor activity (molecular function, GO:0003743)
- eIF4E: enables, IDA PMID:18182024; enables, ISS

ubiquitin-protein transferase activity (molecular function, GO:0004842)
- RMA1H1: enables, IMP PMID:19234086

zeaxanthin epoxidase activity (molecular function, GO:0052662)
- Q96375 (Zeaxanthin epoxidase, chloroplastic): enables, EXP PMID:8910532
